GO term: [acyl-carrier-protein] S-acetyltransferase activity
Species: Schizosaccharomyces pombe
Database: Gene Ontology annotations
Description: Catalysis of the reaction: acetyl-CoA + [acyl-carrier protein] = CoA + acetyl-[acyl-carrier protein].
Identifier: GO:0004313
Synonyms: [acyl-carrier protein] S-acetyltransferase activity; ACP S-acetyltransferase activity
Parent terms: is a S-acetyltransferase activity
Aspect: molecular function
Evidence codes: IEA electronic annotation; ISO sequence orthology

Genes annotated directly (1):
- fas1 (fatty acid synthase beta subunit Fas1): enables, IEA; ISO
